# GO0042588 zymogen granule

Organism: Homo sapiens
Source: miEAA, miRWalk GO mature

microRNAs (10):
- hsa-miR-30a-5p
- hsa-miR-26b-5p
- hsa-miR-335-5p
- hsa-miR-1-3p
- hsa-miR-124-3p
- hsa-miR-375-3p
- hsa-miR-181a-5p
- hsa-miR-449c-5p
- hsa-miR-10a-5p
- hsa-miR-146b-5p
